methylated-DNA-[protein]-cysteine S-methyltransferase activity
Saccharomyces cerevisiae S288C, Gene Ontology annotations

Catalysis of the reaction: DNA (containing 6-O-methylguanine) + (protein)-L-cysteine = DNA (without 6-O-methylguanine) + protein S-methyl-L-cysteine.

Identifier: GO:0003908
Synonyms: DNA-6-O-methylguanine:[protein]-L-cysteine S-methyltransferase activity; MGMT
Parent terms: is a S-methyltransferase activity; is a protein methyltransferase activity
Aspect: molecular function
Evidence codes: IDA direct assay; IEA electronic annotation

Genes annotated directly (1):
- MGT1 (methylated-DNA--protein-cysteine methyltransferase): enables, IDA PMID:2065659; IDA PMID:2403555; IEA
